# fitness: decreased

Organism: Candida albicans SC5314
Source: Candida Genome Database phenotype annotations

The ability of an organism to reproduce and to produce viable progeny.

Genes whose perturbation gives this phenotype (3):
- CIT1 (citrate (Si)-synthase): null, homozygous diploid, classical genetics, mutant undectable in murine host by 10 dpi PMID:42543034
- MCU1 (Mcu1p): null, homozygous diploid, classical genetics, mutant undectable in murine host by 10 dpi PMID:42543034
- KGD1 (alpha-ketoglutarate dehydrogenase): null, homozygous diploid, classical genetics, mutant undectable in murine host by 10 dpi PMID:42543034
